Organism: Mus musculus
Source: miEAA, GO Annotations indirect mature

microRNAs (3):
- mmu-miR-184-3p
- mmu-miR-31-5p
- mmu-miR-19a-3p

microRNA set: cerebellum vasculature morphogenesis (GO:0061301)
